# Ovarian Disease

Organism: Homo sapiens
Source: miEAA, HMDD precursor

microRNAs (7):
hsa-mir-25 hsa-mir-379 hsa-mir-122 hsa-mir-152 hsa-mir-15b hsa-let-7i hsa-mir-10a
